Organism: Homo sapiens
Source: Harmonizome dataset GeneRIF Biological Term Annotations
Set type: biological term
Association: gene-biological term associations from literature-supported statements describing functions of genes
Measurement: association by literature curation

Genes (13):
- COMT (catechol-O-methyltransferase)
- GCH1 (GTP cyclohydrolase 1)
- HTR1A (5-hydroxytryptamine receptor 1A)
- HTR2A (5-hydroxytryptamine receptor 2A)
- MAOA (monoamine oxidase A)
- MAOB (monoamine oxidase B)
- PHOX2B (paired like homeobox 2B)
- PRKN (parkin RBR E3 ubiquitin protein ligase)
- SLC18A2 (solute carrier family 18 member A2)
- SLC6A2 (solute carrier family 6 member 2)
- SLC6A3 (solute carrier family 6 member 3)
- SLC6A4 (solute carrier family 6 member 4)
- SNCA (synuclein alpha)

Gene set: monoaminergic
